Organism: Sus scrofa
Source: Gene Ontology annotations
Aspect: biological process
Evidence codes: IEA electronic annotation

Genes annotated directly (2):
- MYO9A (myosin IXA): involved in, IEA
- NTNG2 (netrin G2): involved in, IEA

Further genes annotated to more specific terms (3):
- WNT5A (Wnt family member 5A)
- MAP3K13 (mitogen-activated protein kinase kinase kinase 13)
- ME3 (malic enzyme 3)

GO term: regulation of neuron projection arborization
Any process that modulates the frequency, rate or extent of the process in which the anatomical structures of a neuron projection are generated and organized into branches.
Identifier: GO:0150011
Synonyms: regulation of neurite arborization; regulation of neurite branching; regulation of neuron projection branching
Parent terms: is a regulation of cell morphogenesis; is a regulation of cell projection organization
Regulates: regulates neuron projection arborization
Child terms with annotated genes: positive regulation of neuron projection arborization (3)
